Set: TCF20
Species: Homo sapiens
Database: Harmonizome dataset Pathway Commons Protein-Protein Interactions
Description: transcription factor 20 (AR1). This gene encodes a transcription factor that recognizes the platelet-derived growth factor-responsive element in the matrix metalloproteinase 3 promoter. The encoded protein is thought to be a transcriptional coactivator, enhancing the activity of transcription factors such as JUN and SP1. Alternative splicing results in multiple transcript variants. [provided by RefSeq, Jul 2013] (NCBI Entrez Gene Database, 6942)
Link: http://www.ncbi.nlm.nih.gov/gene/6942
Set type: interacting protein
Association: protein-protein associations from low-throughput or high-throughput protein-protein interaction data
Measurement: association by data aggregation

Genes (128):
- ADGRV1 (adhesion G protein-coupled receptor V1)
- AIMP2 (aminoacyl tRNA synthetase complex interacting multifunctional protein 2)
- APC (APC regulator of Wnt signaling pathway)
- AR (androgen receptor)
- ARHGEF17 (Rho guanine nucleotide exchange factor 17)
- ARHGEF2 (Rho/Rac guanine nucleotide exchange factor 2)
- AXIN1 (axin 1)
- BACH1 (BTB domain and CNC homolog 1)
- BANF1 (barrier to autointegration nuclear assembly factor 1)
- BBS9 (Bardet-Biedl syndrome 9)
- CAMSAP2 (calmodulin regulated spectrin associated protein family member 2)
- CAMSAP3 (calmodulin regulated spectrin associated protein family member 3)
- CCDC77 (coiled-coil domain containing 77)
- CCNT1 (cyclin T1)
- CDC14A (cell division cycle 14A)
- CDC42EP1 (CDC42 effector protein 1)
- CDK17 (cyclin dependent kinase 17)
- CELF1 (CUGBP Elav-like family member 1)
- CELF2 (CUGBP Elav-like family member 2)
- CLASP2 (cytoplasmic linker associated protein 2)
- CROCC (ciliary rootlet coiled-coil, rootletin)
- CSNK1A1 (casein kinase 1 alpha 1)
- CSNK1D (casein kinase 1 delta)
- CSNK1E (casein kinase 1 epsilon)
- CTNNA1 (catenin alpha 1)
- CTNNB1 (catenin beta 1)
- DIAPH3 (diaphanous related formin 3)
- DYNLL2 (dynein light chain LC8-type 2)
- EIF4G2 (eukaryotic translation initiation factor 4 gamma 2)
- ELAVL1 (ELAV like RNA binding protein 1)
- ENKD1 (enkurin domain containing 1)
- ERI2 (ERI1 exoribonuclease family member 2)
- ESR1 (estrogen receptor 1)
- FAM110B (family with sequence similarity 110 member B)
- FLII (FLII actin remodeling protein)
- FRG1 (FSHD region gene 1)
- FYTTD1 (forty-two-three domain containing 1)
- GIPC1 (GIPC PDZ domain containing family member 1)
- GRIA4 (glutamate ionotropic receptor AMPA type subunit 4)
- GSK3B (glycogen synthase kinase 3 beta)
- H1-4 (H1.4 linker histone, cluster member)
- H2AC20 (H2A clustered histone 20)
- H2BC21 (H2B clustered histone 21)
- HERC1 (HECT and RLD domain containing E3 ubiquitin protein ligase family member 1)
- HIRA (histone cell cycle regulator)
- HLTF (helicase like transcription factor)
- HMMR (hyaluronan mediated motility receptor)
- HNRNPF (heterogeneous nuclear ribonucleoprotein F)
- HNRNPH1 (heterogeneous nuclear ribonucleoprotein H1)
- HNRNPUL1 (heterogeneous nuclear ribonucleoprotein U like 1)
- HSD17B4 (hydroxysteroid 17-beta dehydrogenase 4)
- HSP90AA1 (heat shock protein 90 alpha family class A member 1)
- HSPA1B (heat shock protein family A (Hsp70) member 1B)
- HSPB1 (heat shock protein family B (small) member 1)
- IQCB1 (IQ motif containing B1)
- IQGAP3 (IQ motif containing GTPase activating protein 3)
- JUN (Jun proto-oncogene, AP-1 transcription factor subunit)
- KLHL40 (kelch like family member 40)
- LAGE3 (L antigen family member 3)
- LARS1 (leucyl-tRNA synthetase 1)
- LRRFIP2 (LRR binding FLII interacting protein 2)
- MAGOH (mago homolog, exon junction complex subunit)
- MAP2 (microtubule associated protein 2)
- MAPK14 (mitogen-activated protein kinase 14)
- MATR3 (matrin 3)
- MSH6 (mutS homolog 6)
- MYBBP1A (MYB binding protein 1a)
- MYH2 (myosin heavy chain 2)
- NARF (nuclear prelamin A recognition factor)
- NOL8 (nucleolar protein 8)
- OGT (O-linked N-acetylglucosamine (GlcNAc) transferase)
- OTUD4 (OTU deubiquitinase 4)
- PCM1 (pericentriolar material 1)
- PCMTD2 (protein-L-isoaspartate (D-aspartate) O-methyltransferase domain containing 2)
- PDCD7 (programmed cell death 7)
- PHF5A (PHD finger protein 5A)
- PIMREG (PICALM interacting mitotic regulator)
- PLEC (plectin)
- PPIH (peptidylprolyl isomerase H)
- PRPF3 (pre-mRNA processing factor 3)
- PTBP1 (polypyrimidine tract binding protein 1)
- PTBP2 (polypyrimidine tract binding protein 2)
- PTBP3 (polypyrimidine tract binding protein 3)
- PUF60 (poly(U) binding splicing factor 60)
- PUM1 (pumilio RNA binding family member 1)
- RALY (RALY heterogeneous nuclear ribonucleoprotein)
- RB1CC1 (RB1 inducible coiled-coil 1)
- RBM14 (RNA binding motif protein 14)
- RBM4 (RNA binding motif protein 4)
- RBMS1 (RNA binding motif single stranded interacting protein 1)
- RNF4 (ring finger protein 4)
- RNPC3 (RNA binding region (RNP1, RRM) containing 3)
- RRP36 (ribosomal RNA processing 36)
- SACK1D (scaffolding CK1 anchoring protein D)
- SACK1H (scaffolding CK1 anchoring protein H)
- SACS (sacsin molecular chaperone)
- SCN3A (sodium voltage-gated channel alpha subunit 3)
- SETX (senataxin)
- SF3A1 (splicing factor 3a subunit 1)
- SF3B1 (splicing factor 3b subunit 1)
- SF3B2 (splicing factor 3b subunit 2)
- SIRT7 (sirtuin 7)
- SMAD1 (SMAD family member 1)
- SNRNP48 (small nuclear ribonucleoprotein U11/U12 subunit 48)
- SRRM1 (serine and arginine repetitive matrix 1)
- STIP1 (stress induced phosphoprotein 1)
- SUGP2 (SURP and G-patch domain containing 2)
- SUMO2 (small ubiquitin like modifier 2)
- SUPT16H (SPT16 homolog, facilitates chromatin remodeling subunit)
- TAF15 (TATA-box binding protein associated factor 15)
- TARDBP (TAR DNA binding protein)
- TENT4A (terminal nucleotidyltransferase 4A)
- TEX15 (testis expressed 15, meiosis and synapsis associated)
- TMEM33 (transmembrane protein 33)
- TMTC2 (transmembrane O-mannosyltransferase targeting cadherins 2)
- TRIM21 (tripartite motif containing 21)
- TRIM33 (tripartite motif containing 33)
- UBC (ubiquitin C)
- UNC45A (unc-45 myosin chaperone A)
- UPF1 (UPF1 RNA helicase and ATPase)
- VIPAS39 (VPS33B interacting protein, apical-basolateral polarity regulator, spe-39 homolog)
- VPS33B (VPS33B late endosome and lysosome associated)
- XIRP1 (xin actin binding repeat containing 1)
- XPC (XPC complex subunit, DNA damage recognition and repair factor)
- XRCC5 (X-ray repair cross complementing 5)
- XRCC6 (X-ray repair cross complementing 6)
- YWHAH (tyrosine 3-monooxygenase/tryptophan 5-monooxygenase activation protein eta)
- ZMAT5 (zinc finger matrin-type 5)
